# LINC00473

Organism: Homo sapiens
Source: miEAA, NPInter precursor

microRNAs (2):
- hsa-mir-148a
- hsa-mir-210
